Phenotype: abnormal strial basal cell morphology
Species: Mus musculus
Database: Mouse Genome Informatics, Mammalian Phenotype annotations of single-gene genotypes
Description: any structural anomaly of the polarized cells which are juxtaposed to fibrocytes in the underlying spiral ligament
Identifier: MP:0004365
Parent terms: is a abnormal stria vascularis morphology
Child terms with annotated genes: absent strial basal cell tight junctions (1)

Genes whose perturbation gives this phenotype (4):
- Kit (Kit proto-oncogene receptor tyrosine kinase): Kit<W-v>/Kit<W-v> PMID:1490901
- S1pr2 (sphingosine-1-phosphate receptor 2): S1pr2<tm1Rlp>/S1pr2<tm1Rlp> PMID:17284444
- Slc26a4 (solute carrier family 26, member 4): Slc26a4<tm1Egr>/Slc26a4<tm1Egr> PMID:14690057
- Slc7a8 (solute carrier family 7 (cationic amino acid transporter, y+ system), member 8): Slc7a8<tm1Geno>/Slc7a8<tm1Geno> PMID:29355479

Further genes annotated to more specific terms (1):
Cldn11
